Organism: Homo sapiens
Source: TransmiR v3, literature

Activated microRNAs (1):
- hsa-mir-221: PMID 19088079

Regulated microRNAs, direction not stated (1):
- hsa-mir-24: PMID 20019669

Transcription factor: PDGF
